Relations of Homo sapiens FOXE1 in curated interaction databases, through Pathway Commons

FOXE1 interacts with ADNP (IntAct/BioGRID) [PMID 25609649]; AKAP8 (IntAct/BioGRID) [PMID 25609649]; ALX4 (IntAct/BioGRID) [PMID 25609649]; ANP32CP (IntAct/BioGRID) [PMID 25609649]; ARID3B (IntAct/BioGRID) [PMID 25609649]; BAZ1A (IntAct/BioGRID) [PMID 25609649]; BTAF1 (IntAct/BioGRID) [PMID 25609649]; CDC27 (IntAct/BioGRID) [PMID 25609649]; CDX2 (IntAct/BioGRID) [PMID 25609649]; CHD4 (IntAct/BioGRID) [PMID 25609649]; CREB1 (IntAct/BioGRID) [PMID 25609649]; CTBP2 (IntAct/BioGRID) [PMID 25609649]; CUX1 (IntAct/BioGRID) [PMID 25609649]; DACH1 (BioGRID) [PMID 25609649]; DDX39A (IntAct/BioGRID) [PMID 25609649]; DLX5 (IntAct/BioGRID) [PMID 25609649]; DSP (IntAct/BioGRID) [PMID 25609649]; ELK1 (IntAct) [PMID 27852061]; FOXK2 (IntAct/BioGRID) [PMID 25609649]; FUBP3 (IntAct/BioGRID) [PMID 25609649]; GATA4 (IntAct/BioGRID) [PMID 25609649]; HEATR1 (IntAct/BioGRID) [PMID 25609649]; HELLS (IntAct/BioGRID) [PMID 25609649]; HMGA1 (IntAct/BioGRID) [PMID 25609649]; HNRNPL (IntAct/BioGRID) [PMID 25609649].
FOXE1 interacts with HNRNPUL2 (IntAct/BioGRID) [PMID 25609649]; HOXA10 (IntAct/BioGRID) [PMID 25609649]; HOXB13 (IntAct/BioGRID) [PMID 25609649]; HOXB9 (IntAct/BioGRID) [PMID 25609649]; HOXC13 (IntAct/BioGRID) [PMID 25609649]; HOXD13 (IntAct/BioGRID) [PMID 25609649]; IDE (BioGRID) [PMID 33961781]; KIF22 (IntAct/BioGRID) [PMID 25609649]; KPNA1 (IntAct/BioGRID) [PMID 25609649]; KPNA5 (IntAct/BioGRID) [PMID 25609649]; KPNA6 (BioGRID) [PMID 25609649]; LDB1 (IntAct/BioGRID) [PMID 25609649]; LIG3 (IntAct/BioGRID) [PMID 25609649]; LRWD1 (IntAct/BioGRID) [PMID 25609649]; MACROH2A1 (IntAct/BioGRID) [PMID 25609649]; MACROH2A2 (IntAct/BioGRID) [PMID 25609649]; MECP2 (IntAct/BioGRID) [PMID 25609649]; NFIC (IntAct/BioGRID) [PMID 25609649]; NKX2-5 (IntAct/BioGRID) [PMID 25609649]; NOVA1 (IntAct/BioGRID) [PMID 25609649]; ORC2 (IntAct/BioGRID) [PMID 25609649]; ORC3 (IntAct/BioGRID) [PMID 25609649]; PAX3 (IntAct/BioGRID) [PMID 25609649]; PBX1 (IntAct/BioGRID) [PMID 25609649]; PBX2 (IntAct/BioGRID) [PMID 25609649].
FOXE1 interacts with PBX3 (IntAct/BioGRID) [PMID 25609649]; PDS5A (IntAct/BioGRID) [PMID 25609649]; PLCB3 (HPRD) [PMID 10748198]; POLE (IntAct/BioGRID) [PMID 25609649]; PSIP1 (IntAct/BioGRID) [PMID 25609649]; RALY (IntAct/BioGRID) [PMID 25609649]; RANGAP1 (IntAct/BioGRID) [PMID 25609649]; RCC1 (IntAct/BioGRID) [PMID 25609649]; RECQL (IntAct/BioGRID) [PMID 25609649]; REL (IntAct) [PMID 27852061]; RIF1 (IntAct/BioGRID) [PMID 25609649]; SALL1 (IntAct/BioGRID) [PMID 25609649]; SATB1 (IntAct/BioGRID) [PMID 25609649]; SATB2 (IntAct/BioGRID) [PMID 25609649]; SCRIB (IntAct/BioGRID) [PMID 25609649]; SDCBP (IntAct) [PMID 31585087]; SIX1 (IntAct/BioGRID) [PMID 25609649]; SMARCA1 (IntAct/BioGRID) [PMID 25609649]; SMARCA4 (BioGRID) [PMID 25609649]; SMARCA5 (IntAct/BioGRID) [PMID 25609649]; SMC4 (IntAct/BioGRID) [PMID 25609649]; SMPD4 (IntAct/BioGRID) [PMID 25609649]; SYMPK (IntAct/BioGRID) [PMID 25609649]; TERT (IntAct) [PMID 27852061]; TFAP2A (IntAct/BioGRID) [PMID 25609649].
FOXE1 interacts with TFAP4 (IntAct/BioGRID) [PMID 25609649]; TFCP2 (IntAct/BioGRID) [PMID 25609649]; TPO (IntAct) [PMID 27852061]; UBP1 (IntAct/BioGRID) [PMID 25609649]; VARS1 (IntAct/BioGRID) [PMID 25609649]; WIZ (IntAct/BioGRID) [PMID 25609649]; ZBTB34 (IntAct/BioGRID) [PMID 25609649]; ZFR (IntAct/BioGRID) [PMID 25609649]; ZMYM4 (IntAct/BioGRID) [PMID 25609649]; ZYG11B (BioGRID) [PMID 33961781].